integrin alphav-beta3 complex (GO:0034683)
Homo sapiens, miEAA, GO Annotations indirect mature

microRNAs (50):
- hsa-let-7a-5p
- hsa-let-7c-5p
- hsa-miR-124-3p
- hsa-miR-1273h-5p
- hsa-miR-142-3p
- hsa-miR-149-3p
- hsa-miR-17-3p
- hsa-miR-192-5p
- hsa-miR-196a-5p
- hsa-miR-204-5p
- hsa-miR-215-5p
- hsa-miR-218-5p
- hsa-miR-24-3p
- hsa-miR-30a-5p
- hsa-miR-30b-3p
- hsa-miR-30c-1-3p
- hsa-miR-30c-2-3p
- hsa-miR-30c-5p
- hsa-miR-3122
- hsa-miR-32-5p
- hsa-miR-320a-3p
- hsa-miR-338-3p
- hsa-miR-34a-5p
- hsa-miR-34c-5p
- hsa-miR-3689a-3p
- hsa-miR-3689b-3p
- hsa-miR-3689c
- hsa-miR-383-3p
- hsa-miR-3913-5p
- hsa-miR-4284
- hsa-miR-449a
- hsa-miR-449b-5p
- hsa-miR-450a-1-3p
- hsa-miR-4728-5p
- hsa-miR-486-3p
- hsa-miR-548c-3p
- hsa-miR-5693
- hsa-miR-6089
- hsa-miR-6513-5p
- hsa-miR-6779-5p
- hsa-miR-6780a-5p
- hsa-miR-6785-5p
- hsa-miR-6788-5p
- hsa-miR-6799-5p
- hsa-miR-6883-5p
- hsa-miR-7106-5p
- hsa-miR-7977
- hsa-miR-887-5p
- hsa-miR-92b-3p
- hsa-miR-98-5p
